Organism: Homo sapiens
Source: ChEA3 tissue library, muscle
Content: genes co-expressed with the factor in samples of this tissue

Co-expressed genes (300):
PHF11, TAP2, TRIM21, TRIM34, EIF2AK2, IFIT5, SLC6A15, PLOD2, TRIM5, SAMD9L, SLFN12, GBP1, PSMB8, IFI6, RAB27B, DTX3L, RCN1, EPSTI1, TLR3, TDRD7, RP11-686D22.7, IFI35, DHX58, PARP9, ANXA1,
IFI44, DDX60, ISG15, PTGR1, PNLIPRP3, HERC6, GBP3, ZNFX1, PARP12, SMIM15, UGDH, SP110, AKR1C7P, CD68, PLSCR1, C17orf67, OAS2, SAMD9, IFIH1, FAS, BTN3A3, RAB8A, SCARB2, USP18, IFIT3,
UBE2L6, AC073621.2, B2M, OAS3, TUT7, IRF9, AC098614.2, PARP14, TAP1, RIGI, RTP4, SHFL, IFI44L, AC093616.4, IFI16, AC009237.8, HERC5, RP11-383F6.1, PI4K2B, OAS1, RP11-686D22.3, HTR7P1, DCAF13P3, HIF1A, SAR1A,
IFT57, CTSB, MX1, CTSL, PLPP6, AL022067.1, IFIT1, TMEM171, RP11-108A14.2, GLB1L, SPCS3, ATP6V1C1, SLC17A5, RP11-561B11.2, CD5L, ACSL4, ANKIB1, LGALS3BP, NECAP2, WASHC4, TOR1B, LAP3, EXOC1, PGAM1P7, UBA7,
NT5E, AC067945.3, IFIT2, PLA2G4A, UBA6, APOL2, POP1, NMT1, SRPK1, PLAAT2, STX2, ZC3HAV1, CAPN2, SLC15A3, ARL5AP4, RPS6KC1, SLC25A24, RCN1P2, SH2D4A, SP100, TM4SF1, CAPRIN2, CD2AP, STX12, RP11-603J24.7,
FMN2, GOLGA5, IFI30, EPGN, HLA-A, PARP4, SERPINB7, DNAJC25, TMEM50A, CTD-2132N18.3, RIPK1, AP000275.65, TMX1, EFCAB14P1, ACO1, HDX, SNX29P1, MED23, OASL, FKTN, SMURF2, RHEBP2, TAF1A, DNAAF11, IFITM1,
MILR1, CCIN, CFAP45, CTSZ, ANO7L1, PARN, RECQL, LIPA, TNPO1, AC009950.1, SERPINB4, HEPHL1, PNRC2P1, RP5-998G20.1, TTC29, HLA-B, SLC25A32, PUM3, RP1-232L22__B.1, TCP11L1, HTATIP2, CDC16, OVCH1, RFX8, GFPT2,
BTBD8, IKBKE, ADAR, RRAGC, MFSD1, ARMC10, TRIM26, SULT1C3, HPS3, CFAP206, TRIM22, DDX60L, STK17A, DIRC1, CCT2, GPX8, ZDHHC16, RP11-321N4.5, TMEM123, ARMC10P1, RP11-447L10.1, ZNF281, RCN1P1, PSMD14, CXCL11,
VEGFC, ANO10, C8A, KB-67B5.12, RP11-51L5.5, DPM1, ACSL3, MYO1B, IL7R, ZNF229, KRT8P32, GTF2IRD1P1, RP11-152F13.10, TMF1, JAK1, GORAB, ABHD17C, ARMC9, GMPR2, THEMIS2, UTP25, DPP4, PABPC1P4, BBS7, RP11-51L5.7,
RP11-181C21.4, ARHGEF35, ADSS2, PMS2P6, UBASH3B, PSMB9, COPB2, SOAT1, EXOSC3, EXOSC3P1, TBL2, PSMD5, PTPN12, CTD-2319I12.10, TM2D2, PRPF40A, ATP1B3P1, PSORS1C1, DHX40, ZNF600, YAP1P1, UHRF2, TCEA1P4, ZNF560, HNRNPA1P10,
NCKAP1, SLC30A1, IFI27, WDR36, ZMPSTE24, CCZ1B, APOL1, RP11-386B13.1, RLIG1, RBM45, SLC25A43, AKR1C1, TNFRSF10A, SP140L, IL4I1, CAPG, DUXAP1, RP11-611O2.3, TUBBP2, VAMP3, RP11-887P2.3, VCF1, RSL24D1P1, FBXO36P1, RP11-474G23.1,
SPTLC1, SRY, PALB2, RNF135, LY6E, OSTF1, RP11-717K11.2, DNAJC14, COPZ1, MYO1E, SPDL1, DENR, TRIM14, FOLR3, FTH1P2, VRK2, KRT75, RAB1A, SLC39A6, MLKL, C3orf38, STAT2, MAP4K4, LRRC8D, ULBP3

Transcription factor: STAT1 (signal transducer and activator of transcription 1)
